regulation of ribonuclease activity
Mus musculus, Gene Ontology annotations

Any process that modulates the rate, frequency, or extent of ribonuclease activity, catalysis of the hydrolysis of phosphodiester bonds in chains of RNA.

Identifier: GO:0060700
Parent terms: is a regulation of catalytic activity; is a regulation of RNA metabolic process
Aspect: biological process
Evidence codes: ISO sequence orthology; ISS sequence or structural similarity

Genes annotated directly (1):
- Pde3a (phosphodiesterase 3A, cGMP inhibited): involved in, ISS; ISO

Genes annotated directly: involved in, ISO (7):
- Oas1c (2'-5' oligoadenylate synthetase 1C)
- Oas1e (2'-5' oligoadenylate synthetase 1E)
- Oas1h (2'-5' oligoadenylate synthetase 1H)
- Oas3 (2'-5' oligoadenylate synthetase 3)
- Oas1a (2'-5' oligoadenylate synthetase 1A)
- Oas1f (2'-5' oligoadenylate synthetase 1F)
- Oas1d (2'-5' oligoadenylate synthetase 1D)
